Organism: Caenorhabditis elegans
Source: WormEnrichr library GO Molecular Function AutoRIF Predicted zscore
Set type: genes predicted for the term from their co-expression with genes already linked to it

Genes (200):
act-2, adr-2, aly-3, ani-1, asd-1, attf-2, B0205.1, bcl-7, bra-2, brc-1, brf-1, bub-3, C02B10.4, C08F8.3, C25A1.1, C41D11.3, C47E8.4, C49C3.7, C49F5.6, C50B6.3, C50F2.2, capg-1, ccep-97, ccr-4, cdc-5L,
cdk-1, cdl-1, cdt-2, ced-9, ceh-39, cfp-1, chdp-1, chk-1, citk-2, crn-1, csn-6, ctf-4, cyb-1, cyb-3, cyk-4, D2030.8, dcap-1, dnj-23, dnsn-1, dpl-1, dpy-28, drsh-1, dscc-1, dsh-2, E02D9.1,
eelo-1, efl-1, emb-5, eme-1, ergo-1, erh-2, evl-18, F10E9.3, F12E12.1, F13A7.14, F26F4.5, F54D5.5, F56F11.4, fcd-2, fsn-1, fzy-1, gld-3, glel-1, gln-6, gon-14, gon-4, grp-1, gsox-1, H04D03.2, haps-1,
hcf-1, hcp-1, hcp-4, hcp-6, hel-1, him-1, hrpa-1, hrpf-2, hsr-9, htz-1, icp-1, ifet-1, isw-1, jhdm-1, K05C4.7, kin-4, kle-2, lex-1, lin-35, lin-37, lin-53, lin-54, lin-65, lsd-1, mbtr-1,
mcm-10, mcm-2, mcm-3, mcm-4, mcm-7, mdf-2, meg-2, meg-3, mei-1, mes-4, mip-2, mlh-1, mre-11, mrg-1, nasp-2, npp-10, npp-5, npp-7, npp-8, nrd-1, nyn-2, orc-4, orc-5, par-2, pbrm-1,
pcmd-1, pcn-1, pig-1, pkhm-2, plk-1, pola-1, pole-1, pqn-59, pri-1, prmt-9, prp-19, R05H5.3, rad-51, rae-1, ran-1, rcor-1, rfc-1, rfc-3, rga-3, rha-1, rif-1.1, rnr-1, rpa-2, rpb-3, rsp-2,
rsp-4, rsp-6, rtfo-1, saps-1, sas-6, scc-1, secs-1, sgo-1, skp-1, skr-14, skr-15, sna-2, snpc-4, snr-4, spat-1, spr-5, spt-16, stip-1, sup-17, sur-6, swsn-2.2, swsn-6, swsn-7, T05H10.4, T07F10.3,
T07F8.4, T19H12.2, T20F5.6, T28D9.4, tam-1, tba-1, tba-2, tbb-2, tim-1, top-2, tost-1, tsp-12, ulp-2, unc-59, ung-1, vrk-1, W03C9.2, wee-1.3, xpo-1, xpo-2, Y37E11AL.3, zen-4, zipt-2.4, ztf-8, zyg-12

Set: ubiquitin-like protein ligase binding (GO:0044389)
